Transcription factor: FOS (Fos proto-oncogene, AP-1 transcription factor subunit)
Species: Homo sapiens
Database: ChEA3 tissue library, retina
Content: genes co-expressed with the factor in samples of this tissue

Co-expressed genes (300):
DUSP1, JUNB, EGR1, BTG2, HES1, RASD1, PDCD4, FOSB, GADD45B, HTRA1, IER2, BMPR1B, TRAJ39, ARMC9, TRAJ26, PIK3IP1, SERPINI1, SLC34A1, TRAJ38, DISC1, TRAJ47, APOE, TRAJ34, SLC22A17, TSPAN3,
TRAJ37, TRAJ20, RP11-490D19.11, GSN, RP11-455B2.9, EGF, TRAJ13, LRRC39, TRAJ18, CLUL1, ST3GAL5, ELOVL4, TRAJ19, PTPRCAP, ARL6IP5, C18orf32, TRAJ17, JUN, ZDHHC2, CA2, DHDH, AIPL1, PPP3CC, CEP112, RGS11,
EID1, TRAJ42, ATF7IP2, IQGAP2, ANO2, TRAJ9, GUCA1B, RRH, RASSF2, GPR160, OR5P3, TRAJ33, FABP12, RHOB, FRMPD2, TRAJ12, ADAMTS3, TRAJ31, MNDA, TTC39C, TRAJ45, CLEC4D, TRAJ24, LAPTM4B, TRAJ25,
BICDL1, KCNJ14, IFNGR1, UNC119, GDF10, MCL1, PDZPH1P, SPEF1, TOB1, AVPR1A, TRAJ40, BBS7, TRAJ6, CPE, ROM1, CCND2, ARSG, TDRD7, PDE6B, KCNV2, PPM1H, CNKSR2, LEFTY2, SUSD3, RP11-481N16.1,
TRAJ29, FUNDC2P3, RIMS2, DOC2B, AQP4, MTCL1, CNGA1, SPTBN5, MEF2C, GPR137B, GUCY2F, BCL2L13, FSCN2, SETD3, DNAH7, CTSF, SCAPER, IMPG1, DCLK3, VPS37A, FAM149A, RHO, CACNA2D4, OR5P1P, SV2B,
SLC25A25, DDC, TRAJ23, SAMD7, GCGR, ULK4, NOX4, TRAJ32, LIX1, GUCY2D, PRPH2, TRAJ27, MEGF9, RNF170, GUCA1A, LRIT3, GLB1L2, SYDE2, PPP2R2B, PCDH15, SFMBT2, NUDT4, TRAJ43, IMPG2, TRAJ46,
ARHGAP42, TMED4, RBP3, TEX12, LGALSL, NKAPL, SAG, DGKE, TMEM237, SVOPL, DEF6, GNAT1, NSMCE3, MXRA7, GLUL, GET1, RP1L1, TRAJ44, ABCA4, RLBP1, PROM1, MAK, KREMEN2, CABP5, PDE8A,
ARL13B, TULP1, TRAJ21, TIGD4, RAB18, ZSCAN18, OR6B2, SERPINA5, JAG1, HOOK1, USH1C, SERINC4, RGS9, IFT70A, SELENOK, CPLX4, ZPBP, PHLPP2, TLCD5, PIGH, R3HCC1, DUSP10, TRAJ2, SYNPR, TRDN,
FMN1, STPG2, FAM169A, OMA1, PGGT1BP1, PCP2, TRAJ30, LMOD1, CEBPD, RS1, GJD2, CACNB2, TRAJ28, CETN4P, ABCG1, TRAJ16, MYO3B, CFAP47, LNP1, CFI, NDUFA5, FAM174A, PODXL, TRAJ10, SOX8,
DNAI7, RHPN2, ACSL6, RASGRF2, SH3TC2, KRT8P26, SERF1A, USH2A, GNAT2, KCTD9P4, B4GAT1, PDE6A, ANKRD42, TPD52, FOXJ1, GNGT1, EXOC6, C1orf141, CT45A11P, TRAJ36, ELSPBP1, SLC39A5, KLHL34, CFAP410, DIXDC1,
CD14, ITPR2, RGS9BP, THSD7B, RP11-719K4.3, TBC1D3H, RP1, CALCOCO2, RDH12, MMP28, PTP4A3, CTD-2026G22.1, FRZB, FBXW4, OSBP2, BBS2, JAK2, SPATA19, ERLEC1, TGIF1P1, CLIC5, WIF1, FAM181A, GNB5, CP,
WLS, ID2, GRTP1, JAM3, RP11-382M14.1, A2M, CCDC87, NXNL1, HECTD1, FCGBP, SLC46A3, RP5-1136G13.1, RP11-738O11.13, BBS9, PEX14, ALPL, RPGRIP1, RP4-791K14.2, NAAA, NRL, SCG2, PRELID2, PAIP2B, ALDOC, LRRC4B
